# Myositis, Inclusion Body

Organism: Homo sapiens
Source: Harmonizome dataset HuGE Navigator Gene-Phenotype Associations
Set type: phenotype
Association: gene-phenotype associations by automated GWAS curation
Measurement: genetic association by text-mining

Genes (15):
HLA-DRB3, HNRNPA1, GNE, TOMM40, HLA-DRB5, HLA-B, HLA-A, APOE, HNRNPA2B1, NOTCH4, HLA-DRB1, TREX1, SERPINA3, HLA-DQB1, HLA-DRB4
